microRNA set: circRNA BCRC4
Species: Homo sapiens
Database: miEAA, NPInter precursor

microRNAs (1):
- hsa-mir-101-1
